Disease: nephronophthisis 19
Species: Homo sapiens
Database: Rat Genome Database disease ontology annotations
Description: A nephronophthisis that has material basis in homozygous or compound heterozygous mutation in the DCDC2 gene on chromosome 6p22.
Identifier: DOID:0111126
Synonyms: NPHP19
Parent terms: is a nephronophthisis
Evidence codes: IAGP association of genotype and phenotype

Genes annotated directly (1):
- DCDC2 (doublecortin domain containing 2): IAGP from ClinVar; IAGP from OMIM; IAGP from ClinVar PMID:16199547; 2 more
